Organism: Homo sapiens
Source: CellMarker 2.0
Tissue: Artery
Condition: normal

Marker genes (2):
- BMP2 (bone morphogenetic protein 2): experiment (PMID 35232219)
- RUNX2 (RUNX family transcription factor 2): experiment (PMID 35232219)

Cell type: Osteocyte, Artery
Cell Ontology: CL:0000137
Papers: Capsaicin Attenuates Arterial Calcification Through Promoting SIRT6-Mediated Deacetylation and Degradation of Hif1α (Hypoxic-Inducible Factor-1 Alpha). Hypertension (Dallas, Tex. : 1979) 2022 (PMID 35232219)
